endoplasmic reticulum-lysosome membrane contact site
Rattus norvegicus, Gene Ontology annotations

An organelle membrane contact site between the endoplasmic reticulum membrane and the lysosomal membrane.

Identifier: GO:7770052
Synonyms: ER-lysosome contact site; ER-lysosome MCS; lysosome-ER membrane contact site
Parent terms: is a endoplasmic reticulum-vacuole membrane contact site; is a endoplasmic reticulum-endolysosomal membrane contact site
Aspect: cellular component
Evidence codes: IEA electronic annotation; ISO sequence orthology

Genes annotated directly (2):
- Pdzd8 (PDZ domain containing 8): is active in, IEA; ISO | located in, IEA
- Zfyve27 (zinc finger FYVE-type containing 27): is active in, ISO
